Organism: Homo sapiens
Source: Harmonizome dataset NURSA Protein-Protein Interactions
Set type: interacting protein
Association: protein-protein associations by co-occurrence of proteins in complexes recovered using IP-MS
Measurement: protein complex by immuno-precipitation followed by mass spectrometry

Genes (4):
- TRA2A (transformer 2 alpha homolog)
- RAB37 (RAB37, member RAS oncogene family)
- NFYA (nuclear transcription factor Y subunit alpha)
- RBM26 (RNA binding motif protein 26)

Set: MTHFS
5,10-methenyltetrahydrofolate synthetase (5-formyltetrahydrofolate cyclo-ligase). The protein encoded by this gene is an enzyme that catalyzes the conversion of 5-formyltetrahydrofolate to 5,10-methenyltetrahydrofolate, a precursor of reduced folates involved in 1-carbon metabolism. An increased activity of the encoded protein can result in an increased folate turnover rate and folate depletion. Three transcript variants encoding two different isoforms have been found for this gene. [provided by RefSeq, Jun 2011] (NCBI Entrez Gene Database, 10588)
Link: http://www.ncbi.nlm.nih.gov/gene/10588
